Organism: Rattus norvegicus
Source: Alliance of Genome Resources disease annotations
Evidence codes: IAGP association of genotype and phenotype; IEA electronic annotation; IEP expression pattern

Associated genes (41):
- Acsm3 (acyl-CoA synthetase medium-chain family member 3): implicated via orthology, IEA based on ACSM3 (Hsa)
- Add1 (adducin 1): implicated via orthology, IEA based on ADD1 (Hsa)
- Agtr1a (angiotensin II receptor, type 1a): implicated via orthology, IEA based on AGTR1 (Hsa)
- Agtr1b (angiotensin II receptor, type 1b): implicated via orthology, IEA based on AGTR1 (Hsa)
- Atp1b1 (ATPase Na+/K+ transporting subunit beta 1): implicated via orthology, IEA based on ATP1B1 (Hsa)
- Atp2a2 (ATPase sarcoplasmic/endoplasmic reticulum Ca2+ transporting 2): implicated via orthology, IEA based on ATP2A2 (Hsa)
- Atp5pf (ATP synthase peripheral stalk subunit F6): marker via orthology, IEA based on ATP5PF (Hsa)
- Cat (catalase): implicated via orthology, IEA based on CAT (Hsa)
- Cdk7 (cyclin-dependent kinase 7): implicated via orthology, IEA based on KIN28 (Sce)
- Cyp3a2 (cytochrome P450, family 3, subfamily a, polypeptide 2): implicated via orthology, IEA based on CYP3A5 (Hsa)
- Cyp3a23-3a1 (cytochrome P450, family 3, subfamily a, polypeptide 23-polypeptide 1): implicated via orthology, IEA based on CYP3A5 (Hsa)
- Cyp3a9 (cytochrome P450, family 3, subfamily a, polypeptide 9): implicated via orthology, IEA based on CYP3A5 (Hsa)
- Ece1 (endothelin converting enzyme 1): implicated via orthology, IEA based on ECE1 (Hsa)
- Eln (elastin): implicated via orthology, IEA based on Eln (Mmu)
- Fgfr2 (fibroblast growth factor receptor 2): marker, IEP PMID:31626954
- Fto (FTO, alpha-ketoglutarate dependent dioxygenase): implicated via orthology, IEA based on FTO (Hsa)
- Gata5 (GATA binding protein 5): implicated via orthology, IEA based on Gata5 (Mmu)
- Gnb3 (G protein subunit beta 3): implicated via orthology, IEA based on GNB3 (Hsa)
- Grk4 (G protein-coupled receptor kinase 4): implicated via orthology, IEA based on GRK4 (Hsa)
- Havcr1 (hepatitis A virus cellular receptor 1): marker via orthology, IEA based on HAVCR1 (Hsa)
- Havcr1l1 (hepatitis A virus cellular receptor 1 like 1): marker via orthology, IEA based on HAVCR1 (Hsa)
- Havcr1l2 (hepatitis A virus cellular receptor 1 like 2): marker via orthology, IEA based on HAVCR1 (Hsa)
- Hsd11b1 (hydroxysteroid 11-beta dehydrogenase 1): implicated via orthology, IEA based on HSD11B1 (Hsa)
- Lcn2 (lipocalin 2): marker via orthology, IEA based on LCN2 (Hsa)
- Mir126a (microRNA 126a): marker via orthology, IEA based on MIR126 (Hsa)
- Nos2 (nitric oxide synthase 2): implicated via orthology, IEA based on NOS2 (Hsa)
- Nos3 (nitric oxide synthase 3): implicated via orthology, IEA based on NOS3 (Hsa), Nos3 (Mmu)
- Nppb (natriuretic peptide B): marker via orthology, IEA based on NPPB (Hsa)
- Npr2 (natriuretic peptide receptor 2): implicated via orthology, IEA based on NPR2 (Hsa)
- Phactr1 (phosphatase and actin regulator 1): implicated via orthology, IEA based on PHACTR1 (Hsa)
- Ptgis (prostaglandin I2 synthase): implicated via orthology, IEA based on PTGIS (Hsa)
- Ptpn1 (protein tyrosine phosphatase, non-receptor type 1): implicated via orthology, IEA based on PTPN1 (Hsa)
- Rarres2 (retinoic acid receptor responder 2): marker via orthology, IEA based on RARRES2 (Hsa)
- Rbp4 (retinol binding protein 4): marker via orthology, IEA based on RBP4 (Hsa)
- Ren (renin): implicated via orthology, IEA based on REN (Hsa)
- Rgs5 (regulator of G-protein signaling 5): implicated via orthology, IEA based on RGS5 (Hsa)
- Rnls (renalase, FAD-dependent amine oxidase): implicated via orthology, IEA based on RNLS (Hsa)
- Sbf1 (SET binding factor 1): implicated, IAGP PMID:19620519
- Slc12a3 (solute carrier family 12 member 3): implicated via orthology, IEA based on SLC12A3 (Hsa)
- Timd2 (T-cell immunoglobulin and mucin domain containing 2): marker via orthology, IEA based on HAVCR1 (Hsa)
- Tnfrsf1b (TNF receptor superfamily member 1B): implicated via orthology, IEA based on Tnfrsf1b (Mmu)

Disease: essential hypertension
A hypertension with no known cause. It is the most common type of hypertension.
Identifier: DOID:10825
Synonyms: EHT; idiopathic hypertension; primary hypertension
Parent terms: is a hypertension
